GO term: very-long-chain enoyl-CoA reductase activity
Species: Arabidopsis thaliana
Database: Gene Ontology annotations
Description: Catalysis of the reaction: a very-long-chain 2,3-saturated fatty acyl-CoA + NADP+ = a very-long-chain (2E)-enoyl-CoA + H+ + NADPH. This reaction is the fourth (reduction) step of the four-step fatty acid elongation cycle in the endoplasmic reticulum that extends fatty acids of C-16 or longer with an additional 2-C unit.
Identifier: GO:0102758
Parent terms: is a oxidoreductase activity, acting on the CH-CH group of donors, NAD or NADP as acceptor
Aspect: molecular function
Evidence codes: IBA biological aspect of ancestor; IEA electronic annotation

Genes annotated directly (1):
- CER10 (3-oxo-5-alpha-steroid 4-dehydrogenase family protein): enables, IEA; IBA
